# Usher syndrome

Organism: Mus musculus
Source: Rat Genome Database disease ontology annotations
Evidence codes: IMP mutant phenotype; ISO sequence orthology

A syndrome characterized by a combination of hearing loss and visual impairment.

Genes annotated directly (25):
- Adgrv1 (adhesion G protein-coupled receptor V1): ISO from ClinVar PMID:14740321
- Arsg (arylsulfatase G): ISO from ClinVar
- Atp6v1b1 (ATPase, H+ transporting, lysosomal V1 subunit B1): ISO from ClinVar PMID:30311386
- Ccdc40 (coiled-coil domain containing 40): ISO from ClinVar PMID:25741868
- Cdh23 (cadherin related 23 (otocadherin)): ISO from ClinVar PMID:11090341; ISO PMID:20212494
- Cep250 (centrosomal protein 250): ISO from ClinVar PMID:24780881
- Cib2 (calcium and integrin binding family member 2): ISO from CTD PMID:23023331; ISO from ClinVar PMID:24033266
- Clrn1 (clarin 1): ISO from ClinVar PMID:11524702; ISO PMID:23701314; ISO from ClinVar PMID:25741868
- Col4a4 (collagen, type IV, alpha 4): ISO from ClinVar PMID:25741868
- Crx (cone-rod homeobox): ISO from ClinVar PMID:25741868
- Dgkq (diacylglycerol kinase, theta): ISO from ClinVar PMID:25741868
- Gm17455 (predicted gene, 17455): ISO from ClinVar PMID:11138009; ISO from ClinVar PMID:12075507
- Hdac6 (histone deacetylase 6): ISO from ClinVar PMID:25741868
- Kif11 (kinesin family member 11): ISO from ClinVar PMID:25741868
- Myo7a (myosin VIIA): ISO from ClinVar PMID:10094549; ISO from CTD PMID:15965244; ISO PMID:20212494
- Otoa (otoancorin): ISO from ClinVar PMID:23173898
- Pcdh15 (protocadherin 15): ISO from ClinVar PMID:11398101; ISO from CTD PMID:19309154; ISO PMID:20212494
- Pdzd7 (PDZ domain containing 7): ISO from ClinVar PMID:25741868
- Prom1 (prominin 1): ISO from ClinVar PMID:17576681
- Prph2 (peripherin 2): ISO from ClinVar PMID:25741868
- Psap (prosaposin): ISO from ClinVar PMID:18429043
- Ush1c (USH1 protein network component harmonin): IMP PMID:14519688; IMP PMID:20095043; ISO from ClinVar PMID:10973247; 2 more | treatment, ISO PMID:23380860
- Ush1g (USH1 protein network component sans): ISO PMID:20212494; ISO from ClinVar PMID:24033266
- Ush2a (usherin): ISO from ClinVar PMID:10090909; ISO from ClinVar PMID:10729113; ISO PMID:23701314; 5 more | susceptibility, ISO PMID:18452394
- Whrn (whirlin): ISO from ClinVar PMID:21569298

Further genes annotated to more specific terms (7):
Slc4a7, Zfhx4, Espn, Hars1, Cnksr1, mt-Ts2, Ryr1

Identifier: DOID:0050439
Synonyms: dystrophia retinae pigmentosa dysostosis syndrome; Graefe Usher syndrome; Hallgren syndrome; retinitis pigmentosa and congenital deafness; Usher's syndrome
Parent terms: is a autosomal recessive disease; is a sensorineural hearing loss; is a retinitis pigmentosa; is a syndrome; is a Deaf-Blind Disorders
Child terms with annotated genes: Usher syndrome type 1 (9); Usher syndrome type 2 (10); Usher syndrome type 3 (2); retinitis pigmentosa-deafness syndrome (4); Usher Syndrome Type 4 (1)
